Organism: Homo sapiens
Source: GTRD 20.06 (part 3 of 5)
Method: at least one ChIP-seq meta-cluster of the factor in the promoter, -1000 to +100 bp from the transcription start site

Bound genes, continued:
ENSG00000270775, ENSG00000270842, ENSG00000270866, ENSG00000270896, ENSG00000270917, ENSG00000270954, ENSG00000271040, ENSG00000271086, ENSG00000271100, ENSG00000271101, ENSG00000271136, ENSG00000271284, ENSG00000271335, ENSG00000271380, ENSG00000271430, ENSG00000271609, ENSG00000271741, ENSG00000271853, ENSG00000271855, ENSG00000271888, ENSG00000271918, ENSG00000271991, ENSG00000272081, ENSG00000272086, ENSG00000272162,
ENSG00000272192, ENSG00000272195, ENSG00000272269, ENSG00000272273, ENSG00000272277, ENSG00000272384, ENSG00000272438, ENSG00000272459, ENSG00000272523, ENSG00000272524, ENSG00000272556, ENSG00000272562, ENSG00000272645, ENSG00000272657, ENSG00000272662, ENSG00000272677, ENSG00000272679, ENSG00000272693, ENSG00000272721, ENSG00000272762, ENSG00000272822, ENSG00000272869, ENSG00000272888, ENSG00000272894, ENSG00000272916,
ENSG00000272921, ENSG00000272931, ENSG00000272933, ENSG00000273015, ENSG00000273106, ENSG00000273129, ENSG00000273137, ENSG00000273154, ENSG00000273155, ENSG00000273171, ENSG00000273179, ENSG00000273184, ENSG00000273189, ENSG00000273217, ENSG00000273255, ENSG00000273257, ENSG00000273269, ENSG00000273270, ENSG00000273299, ENSG00000273345, ENSG00000273432, ENSG00000273537, ENSG00000273654, ENSG00000273674, ENSG00000273701,
ENSG00000273712, ENSG00000273720, ENSG00000273724, ENSG00000273734, ENSG00000273812, ENSG00000273860, ENSG00000274293, ENSG00000274322, ENSG00000274430, ENSG00000274500, ENSG00000274760, ENSG00000274823, ENSG00000274836, ENSG00000275033, ENSG00000275038, ENSG00000275198, ENSG00000275201, ENSG00000275294, ENSG00000275359, ENSG00000275437, ENSG00000275613, ENSG00000275634, ENSG00000275646, ENSG00000275688, ENSG00000275693,
ENSG00000275981, ENSG00000276116, ENSG00000276189, ENSG00000276210, ENSG00000276302, ENSG00000276398, ENSG00000276470, ENSG00000276528, ENSG00000276678, ENSG00000276685, ENSG00000276784, ENSG00000276991, ENSG00000277072, ENSG00000277108, ENSG00000277188, ENSG00000277427, ENSG00000277444, ENSG00000277465, ENSG00000277496, ENSG00000277524, ENSG00000277563, ENSG00000277583, ENSG00000277602, ENSG00000277752, ENSG00000277782,
ENSG00000277831, ENSG00000278004, ENSG00000278013, ENSG00000278050, ENSG00000278077, ENSG00000278144, ENSG00000278324, ENSG00000278382, ENSG00000278388, ENSG00000278400, ENSG00000278404, ENSG00000278451, ENSG00000278863, ENSG00000278893, ENSG00000278922, ENSG00000278951, ENSG00000278952, ENSG00000278953, ENSG00000278966, ENSG00000278987, ENSG00000278999, ENSG00000279035, ENSG00000279040, ENSG00000279074, ENSG00000279126,
ENSG00000279140, ENSG00000279161, ENSG00000279164, ENSG00000279166, ENSG00000279250, ENSG00000279255, ENSG00000279283, ENSG00000279306, ENSG00000279320, ENSG00000279322, ENSG00000279340, ENSG00000279356, ENSG00000279368, ENSG00000279423, ENSG00000279446, ENSG00000279450, ENSG00000279489, ENSG00000279491, ENSG00000279515, ENSG00000279522, ENSG00000279526, ENSG00000279576, ENSG00000279579, ENSG00000279584, ENSG00000279587,
ENSG00000279591, ENSG00000279601, ENSG00000279602, ENSG00000279610, ENSG00000279613, ENSG00000279620, ENSG00000279641, ENSG00000279673, ENSG00000279684, ENSG00000279699, ENSG00000279713, ENSG00000279744, ENSG00000279748, ENSG00000279775, ENSG00000279799, ENSG00000279827, ENSG00000279857, ENSG00000279879, ENSG00000279886, ENSG00000279901, ENSG00000279925, ENSG00000279939, ENSG00000279957, ENSG00000279963, ENSG00000279992,
ENSG00000280003, ENSG00000280028, ENSG00000280032, ENSG00000280037, ENSG00000280057, ENSG00000280073, ENSG00000280113, ENSG00000280117, ENSG00000280129, ENSG00000280151, ENSG00000280155, ENSG00000280161, ENSG00000280166, ENSG00000280177, ENSG00000280187, ENSG00000280194, ENSG00000280211, ENSG00000280217, ENSG00000280232, ENSG00000280233, ENSG00000280247, ENSG00000280265, ENSG00000280283, ENSG00000280303, ENSG00000280308,
ENSG00000280311, ENSG00000280321, ENSG00000280326, ENSG00000280331, ENSG00000280351, ENSG00000280362, ENSG00000280367, ENSG00000280406, ENSG00000280426, ENSG00000280429, ENSG00000280444, ENSG00000280571, ENSG00000280671, ENSG00000280744, ENSG00000280778, ENSG00000280852, ENSG00000280893, ENSG00000280987, ENSG00000281010, ENSG00000281039, ENSG00000281042, ENSG00000281126, ENSG00000281162, ENSG00000281311, ENSG00000281501,
ENSG00000281641, ENSG00000281676, ENSG00000281741, ENSG00000281938, ENSG00000282024, ENSG00000282508, ENSG00000282682, ENSG00000282836, ENSG00000282988, ENSG00000283000, ENSG00000283023, ENSG00000283142, ENSG00000283143, ENSG00000283156, ENSG00000283196, ENSG00000283234, ENSG00000283299, ENSG00000283352, ENSG00000283422, ENSG00000283515, ENSG00000283533, ENSG00000283563, ENSG00000283577, ENSG00000283590, ENSG00000283602,
ENSG00000283623, ENSG00000283635, ENSG00000283679, ENTPD1-AS1, ENTPD3-AS1, ENTPD5, ENTPD6, ENTPD8, ENTR1, ENY2, EP300, EP300-AS1, EP400P1, EPAS1, EPB41, EPB41L1, EPB41L4A, EPB41L4B, EPC1, EPC1-AS1, EPC2, EPCAM, EPCIP-AS1, EPDR1, EPG5,
EPHA1, EPHA2, EPHA4, EPHA5, EPHB1, EPHB3, EPHB6, EPHX1, EPHX2, EPM2A, EPM2A-DT, EPM2AIP1, EPN1, EPN2-AS1, EPN3, EPO, EPOR, EPPK1, EPRS1, EPS15-AS1, EPS15L1, EPS8, EPS8L1, EPS8L2, EPSTI1,
ERAL1, ERAP1, ERBB2, ERBB3, ERBIN, ERC1, ERC2, ERCC1, ERCC3, ERCC4, ERCC5, ERCC6L2, ERCC6L2-AS1, ERCC8, ERF, ERGIC1, ERGIC2, ERI1, ERI2, ERICH1, ERICH4, ERLEC1, ERLIN1, ERLIN2, ERMAP,
ERMARD, ERMN, ERMP1, ERP27, ERP29, ERRFI1, ERV3-1, ERVE-5, ERVK3-1, ESCO1, ESCO2, ESF1, ESPN, ESPNL, ESR1, ESRP2, ESRRA, ESYT1, ETAA1, ETDC, ETF1, ETFBKMT, ETFDH, ETFRF1, ETNK2,
ETNPPL, ETS1, ETS1-AS1, ETV2, ETV4, ETV5, ETV6, EVA1A, EVA1A-AS, EVA1C, EVI2A, EVI2B, EVL, EWSR1, EXD1, EXD2, EXD3, EXO1, EXO5, EXOC1, EXOC2, EXOC3L1, EXOC3L4, EXOC4, EXOC6B,
EXOC7, EXOSC10, EXOSC3, EXOSC4, EXOSC5, EXOSC6, EXOSC7, EXOSC8, EXOSC9, EXPH5, EXT2, EXTL2, EXTL3, EYA1, EYS, EZH2, EZR, EZR-AS1, F10, F11, F11R, F12, F13B, F2, F2R,
F2RL1, F2RL3, F7, FA2H, FAAH, FAAP100, FAAP20, FAAP24, FABP3, FABP5P3, FABP5P5, FADS1, FADS2, FAF1, FAH, FAHD1, FAM107A, FAM107B, FAM110A, FAM110B, FAM111A, FAM111A-DT, FAM111B, FAM114A2, FAM117A,
FAM117B, FAM120AOS, FAM120B, FAM131A, FAM133B, FAM135A, FAM138E, FAM13A, FAM13B, FAM149B1, FAM161B, FAM162A, FAM162B, FAM168A, FAM168B, FAM169A, FAM171B, FAM174B, FAM174C, FAM178B, FAM184A, FAM185A, FAM186A, FAM187A, FAM193B,
FAM204A, FAM20B, FAM20C, FAM217B, FAM21EP, FAM221A, FAM222A, FAM222B, FAM225A, FAM227A, FAM227B, FAM228B, FAM234A, FAM234B, FAM240A, FAM3B, FAM3C, FAM3D-AS1, FAM43A, FAM43B, FAM47E, FAM53A, FAM53B, FAM76B, FAM78A,
FAM78B, FAM81A, FAM86B1, FAM86B3P, FAM86FP, FAM89A, FAM8A1, FAM91A1, FAM9C, FAN1, FANCA, FANCB, FANCD2, FANCE, FANCL, FANCM, FANK1, FAP, FAR2P2, FARP2, FARS2, FARSA, FARSB, FAS, FASN,
FASTK, FASTKD1, FASTKD4, FASTKD5, FAT1, FAT2, FAUP4, FAXDC2, FBF1, FBL, FBLN1, FBLN5, FBLN7, FBN1, FBXL12, FBXL16, FBXL17, FBXL18, FBXL2, FBXL20, FBXL3, FBXL5, FBXL9P, FBXO10, FBXO11,
FBXO15, FBXO2, FBXO22, FBXO24, FBXO27, FBXO28, FBXO30, FBXO31, FBXO33, FBXO34, FBXO34-AS1, FBXO36, FBXO38, FBXO4, FBXO44, FBXO45, FBXO46, FBXO48, FBXO5, FBXO6, FBXO7, FBXO8, FBXW2, FBXW5, FBXW8,
FBXW9, FCER2, FCF1, FCHO2, FCHSD2, FCMR, FCRL2, FCRLA, FCRLB, FCSK, FDPS, FDPSP9, FDX2, FDXR, FEM1A, FEM1B, FEN1, FER, FER1L4, FER1L6-AS1, FERMT1, FERRY3, FEZ2, FEZF1, FEZF1-AS1,
FFAR4, FGD2, FGD4, FGD5-AS1, FGD6, FGF1, FGF11, FGF17, FGF18, FGF21, FGF7, FGF9, FGFR4, FGFRL1, FGGY, FGL1, FGR, FH, FHAD1, FHIP1A, FHIP1A-DT, FHL1, FHL1P1, FHL2, FHOD3,
FIBCD1, FIBP, FIG4, FIGN, FIGNL1, FIRRE, FIRRM, FITM1, FITM2, FIZ1, FJX1, FKBP14, FKBP15, FKBP1A, FKBP1B, FKBP2, FKBP3, FKBP4, FKBP7, FKBP8, FKBP9, FKBPL, FKTN, FKTN-AS1, FLCN,
FLII, FLJ13224, FLJ20712, FLJ38576, FLJ46284, FLNA, FLNB, FLNB-AS1, FLNC, FLOT1, FLRT3, FLT3LG, FLYWCH2, FMC1, FMC1-LUC7L2, FMN1, FMN2, FMNL2, FMNL3, FMO1, FMO4, FN1, FN3K, FNBP1, FNBP1L,
FNDC11, FNDC3A, FNDC3B, FNDC5, FNIP1, FNIP2, FNTA, FNTB, FO704657.1, FOCAD-AS1, FOLH1, FOLH1B, FOS, FOSB, FOSL1, FOSL2, FOXD2-AS1, FOXH1, FOXJ3, FOXK2, FOXM1, FOXN2, FOXN3, FOXO3, FOXP1,
FOXP2, FOXP4, FOXP4-AS1, FOXRED1, FOXRED2, FPGS, FPGT, FPGT-TNNI3K, FPR1, FRA10AC1, FRAS1, FRAT1, FRAT2, FRG1, FRG1-DT, FRG1BP, FRG1HP, FRMD3, FRMD4A, FRMD4B, FRMD5, FRMD6, FRMD8, FRMPD2, FRRS1,
FRS2, FRS3, FRY, FRYL, FSAF1, FSD1, FSD1L, FSD2, FSIP1, FSIP2, FST, FSTL3, FTCDNL1, FTH1, FTL, FTO, FUBP1, FUCA2, FURIN, FUS, FUT1, FUT3, FUT5, FUT8, FUZ,
FXR1, FXYD2, FXYD6-AS1, FYB1, FYB2, FYN, FZD1, FZD2, FZD5, FZD8, FZD9, FZR1, G0S2, G2E3, G3BP2, G6PC3, G6PD, GAA, GAB1, GAB2, GAB3, GABARAP, GABARAPL1, GABARAPL2, GABPA,
GABPB1, GABPB2, GABRE, GABRP, GABRQ, GAD1, GADD45A, GADD45B, GADD45G, GADD45GIP1, GAL3ST1, GALC, GALE, GALK2, GALM, GALNS, GALNT10, GALNT11, GALNT12, GALNT15, GALNT16, GALNT2, GALNT3, GALNT5, GALNT7-DT,
GALNT9, GALNTL5, GALT, GAMT, GAN, GANAB, GANC, GAPDH, GAPLINC, GAR1, GAR1-DT, GAREM2, GARIN5A, GARS1, GAS2, GAS2L1, GAS5, GASK1A, GASK1B, GASK1B-AS1, GATA1, GATA4, GATAD2A, GATB, GATC,
GATD1, GATD1-DT, GBA1, GBA1LP, GBE1, GBP3, GBP6, GCA, GCAT, GCC2-AS1, GCDH, GCFC2, GCH1, GCHFR, GCK, GCLC, GCLM, GCN1, GCNT1, GCNT3, GCSAM, GDE1, GDF11, GDF15, GDF2,
GDF3, GDF5, GDI2, GDPD3, GDPD4, GDPGP1, GEM, GEMIN2, GEMIN6, GEMIN7, GEMIN8, GEN1, GET3, GET4, GFAP, GFER, GFI1B, GFM1, GFM2, GFOD1, GFPT1, GFPT2, GFRA3, GFUS, GGA1,
GGA2, GGA3, GGACT, GGCX, GGH, GGNBP2, GGT1, GGT5, GGT6, GGTA1, GGTLC2, GH2, GHDC, GHET1, GHRHR, GHRL, GHRLOS, GID8, GIGYF1, GIGYF2, GIHCG, GIN1, GINM1, GINS1, GIPC1,
GIPC2, GIRGL, GIT1, GJB3, GJB7, GK, GKAP1, GLA, GLB1L, GLCCI1, GLDC, GLE1, GLG1, GLIS3, GLIS3-AS1, GLMN, GLMP, GLO1, GLOD4, GLRA1, GLRX, GLRX2, GLRX5, GLS, GLS2,
GLT8D1, GLT8D2, GLTC1, GLTPD2, GLUD1P2, GLUD1P3, GLUD2, GLUL, GLYATL1, GLYATL1-AS1, GLYCTK, GLYR1, GM2A, GMDS, GMEB2, GMFB, GMFG, GMNN, GNA12, GNA13, GNA15-DT, GNAI1, GNAL, GNAO1, GNAO1-DT,
GNAS, GNB1L, GNB2, GNB4, GNB5, GNE, GNG11, GNG12-AS1, GNG4, GNL1, GNMT, GNPDA1, GNPTAB, GNPTG, GNS, GOLGA1, GOLGA2, GOLGA3, GOLGA4-AS1, GOLGA7, GOLGA8A, GOLGA8M, GOLIM4, GOLPH3, GOLT1B,
GON4L, GON7, GOPC, GORASP1, GOSR1, GOT1, GOT1-DT, GOT2, GP2, GP6, GPALPP1, GPAM, GPANK1, GPAT3, GPATCH11, GPATCH2, GPATCH3, GPATCH4, GPBP1, GPBP1L1, GPC1, GPCPD1, GPD1, GPD1L, GPD2,
GPER1, GPHRA, GPHRB, GPI, GPKOW, GPM6A, GPM6B, GPN1, GPN2, GPN3, GPNMB, GPR107, GPR108, GPR137, GPR146, GPR148, GPR155, GPR157, GPR158, GPR160, GPR171, GPR176, GPR176-DT, GPR18, GPR199P,
GPR35, GPR37, GPR39, GPR55, GPR65, GPR78, GPRASP3, GPRC5B, GPRC5C, GPRC5D-AS1, GPRIN1, GPS2, GPSM2, GPSM3, GPT, GPX1, GPX2, GPX4, GRAMD1B, GRAMD2A, GRAMD2B, GRAP2, GRB2, GRB7, GREB1,
GREM2, GREP1, GRHL1, GRHL2, GRHL2-DT, GRIK1-AS3, GRIK4, GRK3, GRK3-AS1, GRK4, GRK5, GRK6, GRM4, GRN, GRPEL2, GRSF1, GRXCR1, GSAP, GSDMC, GSE1, GSK3B, GSK3B-DT, GSKIP, GSN, GSPT1,
GSR, GSS, GSTA1, GSTA4, GSTA5, GSTCD, GSTK1, GSTM3, GSTO1, GSTP1, GSTZ1, GSX2, GTF2A1, GTF2A1-AS1, GTF2B, GTF2E1, GTF2E2, GTF2F2, GTF2F2P2, GTF2H1, GTF2H3, GTF2H4, GTF2I, GTF2IP12, GTF2IRD1,
GTF3C2, GTF3C2-AS2, GTF3C3, GTF3C5, GTF3C6, GTPBP2, GTPBP3, GTPBP4, GTPBP6, GTSE1, GTSE1-DT, GUCD1, GUCY1B2, GUF1, GUK1, GULP1, GUSB, GUSBP1, GUSBP11, GUSBP2, GUSBP5, GXYLT2, GYG2, GYPB, GYPE,
GYS1, GZF1, GZMOP, H1-10, H1-2, H1-4, H1-5, H1-9P, H2AC11, H2AC12, H2AC14, H2AC15, H2AC17, H2AC20, H2AC21, H2AC4, H2AC6, H2AC7, H2AC8, H2AJ, H2AX, H2AZ1, H2AZ2, H2AZ2-DT, H2BC11,
H2BC13, H2BC14, H2BC15, H2BC17, H2BC18, H2BC21, H2BC4, H2BC5, H2BC7, H2BC8, H3-3A, H3-3B, H3C1, H3C12, H3C13, H3C9P, H3P20, H4C1, H4C11, H4C12, H4C13, H4C16, H4C2, H4C3, H4C4,
H4C5, H4C6, H4C8, HAAO, HACD4, HACL1, HACL2, HAGH, HAGLR, HAL, HAPSTR1, HARS1, HARS2, HASPIN, HAT1, HAUS2, HAUS5, HAUS5-DT, HAUS6, HAUS7, HAUS8, HAVCR2, HBAP1, HBE1, HBG1,
HBG2, HBP1, HBS1L, HCAR3, HCFC2, HCG15, HCG18, HCG20, HCG27, HCG9, HCP5, HDAC2, HDAC4, HDAC4-AS1, HDAC5, HDAC6, HDAC7, HDAC8, HDAC9, HDGF, HDGFL2, HDIP1, HDLBP, HDX, HEATR1,
HEATR5B, HEBP1, HEBP2, HECTD2, HECTD3, HECTD4, HECW2, HEG1, HELB, HELQ, HELZ2, HEMGN, HEMK1, HEPH, HERC1, HERC2P2, HERC3, HERC4, HERC5, HERPUD1, HES1, HES2, HES4, HES5, HES6,
HEXA, HEXA-AS1, HEXB, HEXD, HEXIM1, HEXIM2, HEXIM2-AS2, HEY1, HEY2, HGD, HGFAC, HGH1, HHATL, HIBADH, HIBCH, HIF1AN, HIGD1A, HIKESHI, HILPDA, HILPDA-AS1, HINFP, HINT2, HINT3, HIP1, HIPK1,
HIPK1-AS1, HIPK3, HIRA, HISLA, HIST1H3B, HIST1H3C, HIVEP1, HIVEP2, HIVEP3, HJURP, HJV, HLA-A, HLA-DMA, HLA-DMB, HLA-DPB1, HLA-DQA1, HLA-DQB1, HLA-DRA, HLA-F-AS1, HLCS, HLF, HLTF, HLTF-AS1, HM13, HM13-AS1,
HMBS, HMG20A, HMGA1, HMGA2, HMGA2-AS1, HMGB1, HMGB2, HMGB3, HMGB3P27, HMGCL, HMGCR, HMGCS1, HMGN1P13, HMGN1P32, HMGN2, HMGN4, HMGN5, HMGXB3, HMGXB4, HMMR, HMOX1, HMOX2, HMX3, HNF1A, HNF1A-AS1,
HNF1B, HNF4A, HNMT, HNRNPA1P49, HNRNPA2B1, HNRNPA3, HNRNPAB, HNRNPD, HNRNPDL, HNRNPF, HNRNPH1, HNRNPH2, HNRNPH3, HNRNPK, HNRNPL, HNRNPLL, HNRNPR, HNRNPU, HNRNPUL1, HNRNPUL2, HNRNPUL2-BSCL2, HOGA1, HOMER1, HOMER2, HOOK2,
HOPX, HOTAIR, HOTAIRM1, HOXA-AS3, HOXA1, HOXA4, HOXA6, HOXA7, HOXA9, HOXB13, HOXB3, HOXB6, HOXB7, HOXD1, HOXD13, HOXD8, HP, HP1BP3, HPCAL1, HPD, HPDL, HPF1, HPN, HPS1, HPS4,
HPS5, HPS6, HPSE, HPX, HR, HRAS, HRAT17, HRC, HRCT1, HRH1, HRH3, HROB, HS1BP3-IT1, HS2ST1, HSBP1, HSD11B1-AS1, HSD11B1L, HSD17B11, HSD17B14, HSD17B2, HSD17B4, HSD17B8, HSD52, HSDL1, HSDL2,
HSF2BP, HSP90AA1, HSP90B1, HSPA1B, HSPA4L, HSPA5, HSPA5-DT, HSPA6, HSPA8, HSPA9, HSPB1, HSPB6, HSPB9, HSPBAP1, HSPD1, HSPE1, HSPE1-MOB4, HSPG2, HSPH1, HTD2, HTR3A, HTR5A, HTRA2, HTT, HTT-AS,
HUS1, HYAL1, HYAL2, HYCC2, HYLS1, HYPK, IARS1, IBA57-DT, IBTK, ICAM2, ICE1, ICE2, ICMT, ICMT-DT, ID1, ID2, ID2-AS1, ID3, ID4, IDE, IDH1, IDH1-AS1, IDH3A, IDH3B, IDI1,
IDNK, IDUA, IER2, IER3, IER5, IER5L, IFFO1, IFI16, IFI27, IFI27L1, IFI30, IFI44, IFI44L, IFIH1, IFIT1, IFIT2, IFIT3, IFITM1, IFITM2, IFITM3, IFNGR1, IFRD1, IFRD2, IFT122, IFT140,
IFT20, IFT25, IFT38, IFT46, IFT54, IFT56, IFT74, IFT80, IGBP1, IGDCC3, IGDCC4, IGF1, IGF1R, IGF2, IGF2BP1, IGF2BP2, IGF2BP3, IGF2R, IGFBP3, IGFBP5, IGFBP6, IGFL4, IGFLR1, IGHD5-12, IGHD5-24,
IGHM, IGHMBP2, IGHV3-21, IGHV3-63, IGLV3-15, IGLV3-21, IGLV6-57, IGLVI-70, IGSF10, IGSF11-AS1, IGSF21, IGSF23, IGSF9, IK, IKBIP, IKBKB, IKBKB-DT, IKBKG, IKZF1, IKZF2, IKZF3, IKZF4, IKZF5, IL10, IL10RB,
IL11, IL11RA, IL12A, IL13RA1, IL15, IL16, IL17RB, IL18R1, IL18RAP, IL1B, IL1R1, IL1R2, IL1RAP, IL1RN, IL20, IL21R, IL23A, IL23R, IL27, IL31RA, IL32, IL33, IL34, IL40, IL4I1,
IL5, IL5RA, IL6, IL6R-AS1, IL6ST, IL7R, ILDR1, ILF2, ILF3, ILF3-DT, ILK, IMMP1L, IMMP2L, IMMT, IMPA1, IMPA2, IMPDH2, INAFM1, INAVA, INCA1, INCENP, INF2, ING1, ING2, ING4,
INHA, INHBE, INO80B, INO80B-WBP1, INO80C, INPP1, INPP4B, INPP5A, INPP5D, INPP5J, INPPL1, INSIG1, INSIG2, INSM1, INSYN2B, INTS1, INTS10, INTS11, INTS12, INTS13, INTS14, INTS15, INTS2, INTS4, INTS5,
INTS6, INTS6-AS1, INTS6L, INTS6L-AS1, INTS8, INTS9, INTU, IPMK, IPO11, IPO13, IPO7, IPO8, IPPK, IQANK1, IQCC, IQCH, IQCH-AS1, IQCN, IQGAP1, IQGAP2, IQGAP2-AS1, IQSEC2, IQSEC3, IQUB, IRAG2,
IRAK2, IREB2, IRF1, IRF2, IRF2-DT, IRF2BP1, IRF2BP2, IRF2BPL, IRF3, IRF5, IRF7, IRF8, IRF9, IRGM, IRGQ, IRS1, IRX4, ISCA2, ISCU, ISG15, ISG20, ISG20L2, ISLR, ISLR2, ISM1,
ISOC1, ISOC2, IST1, ISX, ISY1, ISY1-RAB43, ISYNA1, ITFG1, ITFG2, ITFG2-AS1, ITGA1, ITGA2B, ITGA3, ITGA4, ITGA5, ITGA7, ITGAE, ITGAL, ITGAV, ITGAX, ITGB1, ITGB1-DT, ITGB1BP1, ITGB2, ITGB3BP,
ITGB4, ITGB5, ITGB6, ITGB7, ITGB8, ITGBL1, ITIH2, ITIH4, ITK, ITM2A, ITM2C, ITPA, ITPKC, ITPR1, ITPR1-DT, ITPR2, ITPRID2, ITPRIPL2, ITSN1, ITSN2, IVD, IVL, IVNS1ABP, IWS1, IZUMO1,
IZUMO4, JADE1, JADE2, JAG1, JAG2, JAGN1, JAK1, JAK3, JAML, JARID2, JAZF1, JCAD, JCHAIN, JDP2, JMJD1C, JMJD4, JMJD6, JOSD1, JOSD2, JPH4, JPT1, JPT2, JPX, JRK, JRKL,
JSRP1, JUN, JUNB, JUND, JUP, KALRN, KANK1, KANK2, KANSL1, KANSL1-AS1, KANSL1L, KANSL2, KANSL3, KANTR, KARS1, KAT14, KAT2A, KAT2B, KAT5, KAT6A, KAT6B, KAT7, KAT8, KATNA1, KATNB1,
KATNBL1, KATNBL1P5, KAZALD1, KAZN, KBTBD2, KBTBD3, KBTBD4, KBTBD6, KBTBD6-DT, KBTBD7, KCNA2, KCNAB2, KCNB1, KCNC1, KCNE3, KCNG3, KCNH2, KCNH8, KCNIP2-AS1, KCNIP3, KCNIP4, KCNJ4, KCNJ5, KCNJ5-AS1, KCNK1,
KCNK2, KCNK5, KCNMB2, KCNN3, KCNN4, KCNQ1, KCNQ2, KCP, KCTD1, KCTD10, KCTD11, KCTD13, KCTD14, KCTD20, KCTD21-AS1, KCTD3, KCTD5, KCTD6, KCTD7, KCTD9, KDELR1, KDM1A, KDM2A, KDM2B, KDM3A,
KDM3B, KDM4A, KDM4B, KDM4C, KDM4D, KDM5A, KDM5C, KDM5D, KDM6B, KDM7A, KDSR, KDSR-DT, KEL, KHDC1, KHDC4, KHDRBS2, KHK, KHNYN, KHSRP, KIAA0232, KIAA0319, KIAA0319L, KIAA0513, KIAA0586, KIAA0825,
KIAA0930, KIAA1143, KIAA1191, KIAA1217, KIAA1586, KIAA1755, KIAA1958, KIAA2012, KIAA2013, KIAA2013P1, KICS2, KIDINS220, KIF12, KIF13A, KIF15, KIF16B, KIF18A, KIF18B, KIF1B, KIF1C, KIF20B, KIF21A, KIF21B, KIF23-AS1, KIF25,
KIF26B, KIF26B-AS1, KIF2A, KIF2C, KIF3A, KIF3B, KIF5B, KIF9, KIFAP3, KIFBP, KIFC1, KIFC3, KIR3DP1, KIR3DX1, KIRREL2, KLB, KLC1, KLC4, KLF10, KLF11, KLF13, KLF16, KLF17P2, KLF2-DT, KLF2P2,
KLF3, KLF5, KLF6, KLF7, KLHDC10, KLHDC3, KLHDC4, KLHDC7A, KLHDC8A, KLHDC8B, KLHDC9, KLHL12, KLHL14, KLHL17, KLHL18, KLHL2, KLHL20, KLHL24, KLHL25P1, KLHL26, KLHL27, KLHL28, KLHL29, KLHL32, KLHL33,
KLHL5, KLHL6, KLHL9, KLK2, KLKB1, KLLN, KLRD1, KLRF1, KLRG1, KLRK1, KLRK1-AS1, KMO, KMT2A, KMT2B, KMT2C, KMT2D, KMT2E, KMT5A, KMT5B, KMT5C, KNG1, KNL1, KNSTRN, KNTC1, KPNA1,
KPNA4, KPNA7, KPNB1, KPNB1-DT, KPTN, KRABD2, KRABD3, KRABD5, KRAS, KRCC1, KRI1, KRR1, KRT14, KRT15, KRT17, KRT18, KRT18P13, KRT18P31, KRT23, KRT36, KRT40, KRT7, KRT7-AS, KRT8, KRT80,
KRT86, KRT89P, KRT8P43, KRTAP12-1, KRTAP2-3, KRTAP3-1, KRTAP5-10, KRTAP5-14P, KRTAP5-7, KRTCAP3, KSR1, KTI12, KU-MEL-3, KY, KYAT1, KYNU, L2HGDH, L3MBTL1, LACTB2, LACTB2-AS1, LAIR1, LAMA2, LAMA3, LAMA4, LAMA5,
LAMA5-AS1, LAMB1, LAMB2, LAMB3, LAMC1, LAMC3, LAMP1, LAMTOR1, LAMTOR3, LAMTOR5, LAMTOR5-AS1, LANCL1, LANCL2, LANCL3, LAP3, LAPTM4A, LARGE1, LARGE2, LARP1, LARP1B, LARP4, LARP4B, LARP7, LAS1L, LASP1,
LAT2, LATS1, LATS2, LAX1, LBHD1, LBR, LCAT, LCDR, LCE1F, LCIIAR, LCMT2, LCN2, LCN8, LCN9, LCOR, LCP1, LCT-AS1, LDAH, LDB1, LDB2, LDB3, LDHA, LDHD, LDLR, LDLRAD3,
LDLRAD4, LDLRAP1, LEAP2, LEF1-AS1, LEFTY2, LEMD1, LEMD2, LEMD3, LENG8, LENG8-AS1, LEO1, LEPR, LEPROT, LETM1, LETM2, LETMD1, LFNG, LGALS1, LGALS14, LGALS2, LGALS3BP, LGALS8, LGALS8-AS1, LGI4, LGMN,
LGR4, LGR5, LHPP, LIAS, LIFR, LIG1, LIG3, LIG4, LILRB1, LILRB4, LIMA1, LIMCH1, LIMD1, LIMD2, LIMK1, LIMS1, LIMS1-AS1, LIMS2, LIN37, LIN54, LIN7B, LIN7C, LIN9, LINC-PINT, LINC00113,
LINC00161, LINC00184, LINC00189, LINC00200, LINC00210, LINC00216, LINC00229, LINC00240, LINC00242, LINC00316, LINC00330, LINC00336, LINC00397, LINC00426, LINC00452, LINC00460, LINC00463, LINC00466, LINC00467, LINC00479, LINC00486, LINC00494, LINC00501, LINC00513, LINC00520,
LINC00523, LINC00528, LINC00562, LINC00570, LINC00601, LINC00607, LINC00609, LINC00639, LINC00652, LINC00654, LINC00656, LINC00664, LINC00667, LINC00680, LINC00687, LINC00706, LINC00707, LINC00852, LINC00857, LINC00869, LINC00870, LINC00877, LINC00881, LINC00886, LINC00922,
LINC00926, LINC00928, LINC00933, LINC00940, LINC00941, LINC00957, LINC00964, LINC00972, LINC01003, LINC01010, LINC01011, LINC01013, LINC01016, LINC01029, LINC01053, LINC01089, LINC01095, LINC01098, LINC01101, LINC01108, LINC01109, LINC01111, LINC01124, LINC01128, LINC01132,
LINC01134, LINC01152, LINC01162, LINC01169, LINC01179, LINC01206, LINC01215, LINC01227, LINC01252, LINC01258, LINC01259, LINC01260, LINC01266, LINC01267, LINC01273, LINC01275, LINC01285, LINC01291, LINC01293, LINC01322, LINC01342, LINC01347, LINC01348, LINC01350, LINC01353,
LINC01354, LINC01359, LINC01366, LINC01392, LINC01409, LINC01431, LINC01433, LINC01435, LINC01443, LINC01444, LINC01446, LINC01470, LINC01480, LINC01483, LINC01495, LINC01503, LINC01506, LINC01508, LINC01513, LINC01531, LINC01547, LINC01549, LINC01562, LINC01567, LINC01569,
LINC01606, LINC01607, LINC01619, LINC01623, LINC01629, LINC01637, LINC01686, LINC01692, LINC01730, LINC01762, LINC01767, LINC01770, LINC01775, LINC01776, LINC01778, LINC01820, LINC01852, LINC01890, LINC01909, LINC01910, LINC01929, LINC01944, LINC01950, LINC01960, LINC01962,
LINC01970, LINC01978, LINC01989, LINC02008, LINC02009, LINC02015, LINC02022, LINC02028, LINC02039, LINC02044, LINC02068, LINC02098, LINC02104, LINC02130, LINC02159, LINC02166, LINC02174, LINC02218, LINC02223, LINC02227, LINC02236, LINC02241, LINC02243, LINC02259, LINC02272,
LINC02288, LINC02303, LINC02331, LINC02351, LINC02363, LINC02392, LINC02408, LINC02410, LINC02412, LINC02420, LINC02424, LINC02453, LINC02454, LINC02482, LINC02506, LINC02511, LINC02541, LINC02569, LINC02572, LINC02583, LINC02593, LINC02608, LINC02614, LINC02615, LINC02623,
LINC02642, LINC02652, LINC02691, LINC02709, LINC02739, LINC02742, LINC02746, LINC02772, LINC02777, LINC02798, LINC02831, LINC02843, LINC02845, LINC02846, LINC02851, LINC02863, LINC02870, LINC02873, LINC02897, LINC02898, LINC02901, LINC02902, LINC02908, LINC02909, LINC02941,
LINC02965, LINC02980, LINC02984, LINC03008, LINC03009, LINC03013, LINC03017, LINC03023, LINC03034, LINC03040, LINC03041, LINC03052, LINC03062, LINC03070, LINC03100, LINC03143, LINC03146, LINC03235, LINGO1, LINS1, LIPA, LIPC-AS1, LIPH, LIPT1, LITAF,
LITAFD, LIX1L-AS1, LKAAEAR1, LLGL1, LLGL2, LLPH, LLPH-DT, LMAN2, LMAN2L, LMBR1, LMBRD1, LMF2, LMLN, LMNA, LMNB1, LMNB1-DT, LMNTD1, LMO7, LMO7-AS1, LMTK1, LMTK2, LNC-LBCS, LNCATV, LNCMB1, LNCOG,
LNPEP, LNPK, LOC100128362, LOC100130357, LOC100130612, LOC100131441, LOC100131496, LOC100132524, LOC100132857, LOC100288637, LOC100289091, LOC100419293, LOC100419861, LOC100420386, LOC100420423, LOC100420647, LOC100421116, LOC100421347, LOC100421465, LOC100421468, LOC100422188, LOC100422399, LOC100422497, LOC100505774, LOC100505942,
LOC100505985, LOC100506235, LOC100506929, LOC100506937, LOC100507053, LOC100507250, LOC100533653, LOC100996437, LOC101926907, LOC101927018, LOC101927269, LOC101927557, LOC101927588, LOC101927608, LOC101927661, LOC101927702, LOC101927769, LOC101927839, LOC101927914, LOC101927993, LOC101928008, LOC101928053, LOC101928188, LOC101928417, LOC101928450,
LOC101928565, LOC101928708, LOC101928782, LOC101928893, LOC101929106, LOC101929268, LOC101929270, LOC101929408, LOC101929460, LOC101929470, LOC101929488, LOC101929494, LOC101929536, LOC101929566, LOC101929609, LOC101929657, LOC102467226, LOC102546299, LOC102723324, LOC102723834, LOC102724135, LOC105274304, LOC105369167, LOC105369187, LOC105369558,
LOC105369885, LOC105370047, LOC105370103, LOC105370185, LOC105370460, LOC105370489, LOC105370532, LOC105370670, LOC105370777, LOC105370792, LOC105371083, LOC105371279, LOC105371559, LOC105371574, LOC105371734, LOC105371773, LOC105372165, LOC105372295, LOC105372424, LOC105372430, LOC105372480, LOC105372705, LOC105372710, LOC105372738, LOC105372988,
LOC105373418, LOC105373496, LOC105373974, LOC105374171, LOC105374780, LOC105374971, LOC105375635, LOC105375743, LOC105375878, LOC105375903, LOC105376314, LOC105376429, LOC105376588, LOC105376892, LOC105378242, LOC105378482, LOC105379327, LOC105379342, LOC107984643, LOC107984948, LOC107985126, LOC107985535, LOC107986178, LOC107986208, LOC107986277,
LOC107986837, LOC124900179, LOC124900217, LOC124900267, LOC124900275, LOC124900307, LOC124900344, LOC124900375, LOC124900399, LOC124900402, LOC124900406, LOC124900414, LOC124900476, LOC124900535, LOC124900637, LOC124901355, LOC124901405, LOC124901449, LOC124901528, LOC124901582, LOC124901635, LOC124902013, LOC124902108, LOC124902178, LOC124902477

Factor: NFIC (nuclear factor I C)
